GO0035729 cellular response to hepatocyte growth factor stimulus
Homo sapiens, miEAA, miRWalk GO mature

microRNAs (11):
hsa-miR-1-3p, hsa-miR-10a-5p, hsa-miR-124-3p, hsa-miR-125b-5p, hsa-miR-16-5p, hsa-miR-181a-5p, hsa-miR-186-5p, hsa-miR-205-5p, hsa-miR-30c-5p, hsa-miR-335-5p, hsa-miR-96-5p
